# Delayed ability to walk

Organism: Homo sapiens
Source: DisGeNET, all sources
Class: Finding

Score 0.1 to 0.3 (77):
AMPD2, ATP6V1A, CAMK2A, CHD3, COL12A1, DHPS, DYNC1H1, DYNC1I2, DOCK3, GRIA4, MPZ, MYO9A, NDUFA1, NEUROD2, PAK1, PIGC, PPP2CA, DPF2, SET, SLC18A2, SLC25A1, SYT1, TCF20, ZNF148, BRPF1,
TRRAP, CDK13, HERC2, RAB11B, COG1, ATG5, FRMPD4, TMEM94, RUSC2, HUWE1, TBR1, STAG2, KDM5B, WDR4, CPLX1, ERLIN2, DHX30, NFASC, MAPK8IP3, PACS2, TRIM2, FBXL3, FOXP1, FLVCR1, PRMT7,
MAGEL2, P4HTM, AHI1, NCAPG2, MTPAP, TRMT1, KMT2E, NDUFA12, HECW2, ZSWIM6, SLC5A7, PIEZO2, MRPS14, BCL11B, MBOAT7, FBXO11, WDR26, ASXL3, TRAPPC9, SLC9A7, REPS1, HS6ST2, TIMM50, TMTC3, BRAT1,
EBF3, SLC25A42

UMLS: C0241726
